Organism: Homo sapiens
Source: Probes & Drugs

Targets (4):
- LMNA (lamin A/C): biochemical pActivity 4.45
- MAPT (microtubule associated protein tau): biochemical pActivity 4.97
- THRB (thyroid hormone receptor beta): biochemical pActivity 8.05
- TP53 (tumor protein p53): biochemical pActivity 4.9

Compound: PD227322
